Organism: Mus musculus
Source: miEAA, miRTarBase mature

microRNAs (9):
- mmu-miR-15a-5p
- mmu-miR-181a-5p
- mmu-miR-26a-5p
- mmu-miR-3059-5p
- mmu-miR-324-3p
- mmu-miR-340-5p
- mmu-miR-425-5p
- mmu-miR-7b-5p
- mmu-miR-9-5p

microRNA set: Tanc2
